Organism: Canis lupus familiaris
Source: Gene Ontology annotations
Aspect: molecular function
Evidence codes: IBA biological aspect of ancestor; IEA electronic annotation

Genes annotated directly (2):
- VPS13A (vacuolar protein sorting 13 homolog A): enables, IBA
- VPS13C (vacuolar protein sorting 13 homolog C): enables, IBA

Genes annotated directly: enables, IEA (7):
PITPNC1, VAT1, ESYT1, MTTP, ABCA7, PITPNB, ABCA1

Further genes annotated to more specific terms (16):
A0A8I3MJC5 A0A8I3PY06 CPTP GLTP GLTPD2 OSBPL10 OSBPL5 OSBPL9 PITPNA PLEKHA8 PLTP PRELID1 PRELID2 PRELID3B STARD7 TRIAP1

GO term: phospholipid transfer activity
Removes a phospholipid from a membrane or a monolayer lipid particle, transports it through the aqueous phase while protected in a hydrophobic pocket, and brings it to an acceptor membrane or lipid particle.
Identifier: GO:0120014
Synonyms: phospholipid carrier activity
Parent terms: is a lipid transfer activity
Child terms with annotated genes: phosphatidylcholine transfer activity (4); phosphatidylserine transfer activity (4); ceramide 1-phosphate transfer activity (5); phosphatidylethanolamine transfer activity (2); phosphatidic acid transfer activity (8)
